# Domain of unknown function DUF4599

Organism: Homo sapiens
Source: Harmonizome dataset InterPro Predicted Protein Domain Annotations
Set type: protein domain
Association: protein-protein domain associations by sequence similarity to domain signatures
Measurement: association by computational motif search

Genes (11):
- SPATA31D1 (SPATA31 subfamily D member 1)
- SPATA31C2 (SPATA31 subfamily C member 2)
- SPATA31D3 (SPATA31 subfamily D member 3)
- SPATA31D4 (SPATA31 subfamily D member 4)
- SPATA31C1 (SPATA31 subfamily C member 1)
- SPATA31E1 (SPATA31 subfamily E member 1)
- SPATA31A7 (SPATA31 subfamily A member 7)
- SPATA31A5 (SPATA31 subfamily A member 5)
- SPATA31A6 (SPATA31 subfamily A member 6)
- SPATA31A3 (SPATA31 subfamily A member 3)
- SPATA31F1 (SPATA31 subfamily F member 1)

Link: https://www.ebi.ac.uk/interpro/entry/IPR027970
